Gene list: FLT1
Organism: Homo sapiens
Source: Harmonizome dataset PhosphoSitePlus Substrates of Kinases
Set type: kinase
Association: substrate-kinase associations from low-throughput or high-throughput phosphoproteomics data
Measurement: association by data aggregation
fms-related tyrosine kinase 1. This gene encodes a member of the vascular endothelial growth factor receptor (VEGFR) family. VEGFR family members are receptor tyrosine kinases (RTKs) which contain an extracellular ligand-binding region with seven immunoglobulin (Ig)-like domains, a transmembrane segment, and a tyrosine kinase (TK) domain within the cytoplasmic domain. This protein binds to VEGFR-A, VEGFR-B and placental growth factor and plays an important role in angiogenesis and vasculogenesis. Expression of this receptor is found in vascular endothelial cells, placental trophoblast cells and peripheral blood monocytes. Multiple transcript variants encoding different isoforms have been found for this gene. Isoforms include a full-length transmembrane receptor isoform and shortened, soluble isoforms. The soluble isoforms are associated with the onset of pre-eclampsia.[provided by RefSeq, May 2009] (NCBI Entrez Gene Database, 2321)
Link: http://www.ncbi.nlm.nih.gov/gene/2321

Genes (1):
- FLT1 (fms related receptor tyrosine kinase 1)
